Gene set: Cholelithiasis
Species: Homo sapiens
Database: Harmonizome dataset DISEASES Text-mining Gene-Disease Association Evidence Scores 2025
Description: Presence or formation of GALLSTONES in the BILIARY TRACT, usually in the gallbladder (CHOLECYSTOLITHIASIS) or the common bile duct (CHOLEDOCHOLITHIASIS). (Experimental Factor Ontology, EFO_0004799)
Set type: disease
Association: gene-disease associations from automated text-mining of biomedical literature
Measurement: association by text-mining

Genes (321):
ABCB4, GPT, ABCB11, SST, ABCG8, ABCG5, NR1H4, CRP, UGT1A1, CCK, GPT2, ATP8B1, CYP7A1, ALB, UGT1A10, UGT1A6, INS, UGT1A8, UGT1A7, UGT1A4, GCG, CEACAM5, F2, ATP4A, ATP12A,
GAST, SLC10A2, GPBAR1, CCKAR, GLP1R, EPB42, SPTB, ABCC2, CHGA, SCT, SLC51A, FGF19, CYP8B1, SSTR5, APOB, SPTA1, PPY, HMGCR, AFP, NPC1L1, IGF1, CFTR, SERPINA1, VIP, SLC4A1,
MLN, IL6, SYP, SLC10A1, F3, LEP, POMC, KRT7, FABP6, SLC51B, SSTR2, NR0B2, CP, SPINK1, HP, TTC39B, ANK1, SSTR1, PPARA, PRSS1, CYP27A1, DPP4, CYP7B1, GIP, TNF,
SLCO1A2, PNLIP, SULT2A1, MUC5AC, TJP2, FGFR4, PTH, SLCO1B1, PDPN, CYP39A1, MEN1, IL1B, APOA1, USP53, ACE, GHRL, NR1I2, TP53, UGT2B4, UGT1A3, HBE1, MYO5B, SLC4A2, ADIPOQ, MUC1,
KRAS, UGT2B11, XPR1, UGT1A5, KRT19, HBB, PYY, UGT2A3, UGT2B15, MUC2, CDX2, UGT2B28, UGT2A2, UGT2B17, KIT, UGT2B10, GHR, UGT1A9, LPL, UGT2B7, FECH, ALPI, SSTR4, CD34, SLC5A2,
CTRC, BCL11A, CYP3A4, KRT20, NCAM1, ALPG, CD4, PRSS58, ENO2, LDLR, GGTLC3, GGT1, APOE, MC4R, KLB, PRL, MUC6, ALPP, PCSK9, CDAN1, IL10, CKMT1B, TGFB1, MME, SCARB1,
CKB, SLCO1B3, CKM, SLC35A2, CKMT2, CXCL8, SMAD4, ESR1, REN, LPA, AAAS, ALPL, EGFR, SREBF2, CELA3B, LIPC, TLR4, CD8A, ERBB2, SCNN1G, AKT1, ABCB1, CCL28, ABCC3, SEC23B,
MTOR, FUT2, FGFR2, PIEZO1, GHRH, PPARG, PIK3CA, ZNF737, NUP210, AQP8, APOC2, G6PD, ACE2, PKHD1, PXDN, MTTP, PXDNL, NF1, CTNNB1, IL1A, PPIG, CELA1, EPO, HBS1L, HAMP,
MUC4, CETP, ACTB, SEPSECS, SSTR3, GAPDH, IFNG, ABCA1, CDKN2A, MUC5B, SERPINC1, TTR, PNPLA3, NR1I3, AGAP4, CD68, IDH1, TM4SF4, APOA2, MPO, JUN, SI, PTGS2, FGF4, FGF10,
IL17A, IL2, SREBF1, IL4, MGAM, KRT18, FGF5, BAAT, FGF7, FGF22, NTS, APOC3, LEPR, PIK3CG, TAC1, ARID1A, ABCC4, SHBG, FGF21, FGF6, FGF16, LIPF, FGF3, FGF20, RETN,
FGF17, ANO1, FGF18, CCKBR, FGF8, ACLY, FGF9, ATP7B, PIK3CD, NR5A2, PIK3CB, NPY, ZFYVE19, EPB41, ALAS2, RETNLB, CPA1, TM6SF2, BRAF, IAPP, H6PD, HBG2, AGAP9, BCL2, SP100,
CD274, PKM, KIF12, SEC63, SERPINE1, HFE, GABBR1, NOTCH2, GLP2R, CDC50A, NR1H3, PBRM1, PIK3C2A, ZNF549, STAT3, KCNN4, MGMT, SLC27A2, ANGPTL3, PGR, TGM2, ACTA1, ALK, HNF4A, IFNA1,
JAG1, ESR2, CHIT1, IDH2, S100A8, LMF1, HBD, CYP2D6, EGF, CDH1, TM7SF3, TLR2, VCAM1, GUSB, ACTG2, MLH1, CAPZA3, APOA5, MIPEP, AGRP, CCND1
